purine metabolic pathway
Rattus norvegicus, Rat Genome Database Pathway Ontology annotations

Those metabolic reactions involved in the synthesis, utilization and/or degradation of purines. Purines consist of a pyrimidine ring fused to an imidazole ring. The nucleobases adenine and guanine in DNA are purines.

Identifier: PW:0000031
Parent terms: is a nucleotide metabolic pathway
Child terms with annotated genes: purine biosynthetic pathway (20)
Evidence codes: IEA electronic annotation; ISO sequence orthology

Genes annotated directly: IEA from KEGG; ISO from SMPDB (33):
- Rrm2 (ribonucleotide reductase regulatory subunit M2)
- Rrm1 (ribonucleotide reductase catalytic subunit M1)
- Nudt2 (nudix hydrolase 2)
- Nme6 (NME/NM23 nucleoside diphosphate kinase 6)
- Pde4d (phosphodiesterase 4D)
- Itpa (inosine triphosphatase)
- Gda (guanine deaminase)
- Gmpr (guanosine monophosphate reductase)
- Hprt1 (hypoxanthine phosphoribosyltransferase 1)
- Aprt (adenine phosphoribosyl transferase)
- Dguok (deoxyguanosine kinase)
- Ak1 (adenylate kinase 1)
- Nudt5 (nudix hydrolase 5)
- Pde10a (phosphodiesterase 10A)
- Adsl (adenylosuccinate lyase)
- Gucy1a2 (guanylate cyclase 1 soluble subunit alpha 2)
- Ada (adenosine deaminase)
- Gart (phosphoribosylglycinamide formyltransferase, phosphoribosylglycinamide synthetase, phosphoribosylaminoimidazole synthetase)
- Prps1l1 (phosphoribosyl pyrophosphate synthetase 1-like 1)
- Ppat (phosphoribosyl pyrophosphate amidotransferase)
- Adcy10 (adenylate cyclase 10)
- Xdh (xanthine dehydrogenase)
- Impdh1 (inosine monophosphate dehydrogenase 1)
- Atic (5-aminoimidazole-4-carboxamide ribonucleotide formyltransferase/IMP cyclohydrolase)
- Paics (phosphoribosylaminoimidazole carboxylase and phosphoribosylaminoimidazolesuccinocarboxamide synthase)
- Ampd1 (adenosine monophosphate deaminase 1)
- Gmps (guanosine monophosphate synthase)
- Guk1 (guanylate kinase 1)
- Pfas (phosphoribosylformylglycinamidine synthase)
- Entpd8 (ectonucleoside triphosphate diphosphohydrolase 8)
- Adss2 (adenylosuccinate synthase 2)
- Gucy1b1 (guanylate cyclase 1 soluble subunit beta 1)
- Entpd5 (ectonucleoside triphosphate diphosphohydrolase 5)

Genes annotated directly: IEA from KEGG (115):
- Adcy1 (adenylate cyclase 1)
- Adcy2 (adenylate cyclase 2)
- Adcy3 (adenylate cyclase 3)
- Adcy4 (adenylate cyclase 4)
- Adcy5 (adenylate cyclase 5)
- Adcy6 (adenylate cyclase 6)
- Adcy7 (adenylate cyclase 7)
- Adcy8 (adenylate cyclase 8)
- Adcy9 (adenylate cyclase 9)
- Adk (adenosine kinase)
- Ak2 (adenylate kinase 2)
- Ak7 (adenylate kinase 7)
- Allc (allantoicase)
- Ampd2 (adenosine monophosphate deaminase 2)
- Ampd3 (adenosine monophosphate deaminase 3)
- Cant1 (calcium activated nucleotidase 1)
- Dck (deoxycytidine kinase)
- Enpp1 (ectonucleotide pyrophosphatase/phosphodiesterase 1)
- Enpp3 (ectonucleotide pyrophosphatase/phosphodiesterase 3)
- Entpd1 (ectonucleoside triphosphate diphosphohydrolase 1)
- Entpd2 (ectonucleoside triphosphate diphosphohydrolase 2)
- Entpd3 (ectonucleoside triphosphate diphosphohydrolase 3)
- Entpd4 (ectonucleoside triphosphate diphosphohydrolase 4)
- Entpd6 (ectonucleoside triphosphate diphosphohydrolase 6)
- Fhit (fragile histidine triad diadenosine triphosphatase)
- Gucy1a1 (guanylate cyclase 1 soluble subunit alpha 1)
- Gucy1b2 (guanylate cyclase 1 soluble subunit beta 2)
- Gucy2c (guanylate cyclase 2C)
- Gucy2d (guanylate cyclase 2D)
- Gucy2e (guanylate cyclase 2E)
- Gucy2f (guanylate cyclase 2F)
- Impdh2 (inosine monophosphate dehydrogenase 2)
- Nme1 (NME/NM23 nucleoside diphosphate kinase 1)
- Nme2 (NME/NM23 nucleoside diphosphate kinase 2)
- Nme3 (NME/NM23 nucleoside diphosphate kinase 3)
- Nme4 (NME/NM23 nucleoside diphosphate kinase 4)
- Nme7 (NME/NM23 family member 7)
- Npr1 (natriuretic peptide receptor 1)
- Npr2 (natriuretic peptide receptor 2)
- Nt5c1a (5'-nucleotidase, cytosolic IA)
- Nt5c1b (5'-nucleotidase, cytosolic IB)
- Nt5c3a (5'-nucleotidase, cytosolic IIIA)
- Nt5e (5' nucleotidase, ecto)
- Nt5m (5',3'-nucleotidase, mitochondrial)
- Nudt9 (nudix hydrolase 9)
- Papss1 (3'-phosphoadenosine 5'-phosphosulfate synthase 1)
- Papss2 (3'-phosphoadenosine 5'-phosphosulfate synthase 2)
- Pde11a (phosphodiesterase 11A)
- Pde1a (phosphodiesterase 1A)
- Pde1b (phosphodiesterase 1B)
- Pde1c (phosphodiesterase 1C)
- Pde2a (phosphodiesterase 2A)
- Pde3a (phosphodiesterase 3A)
- Pde3b (phosphodiesterase 3B)
- Pde4a (phosphodiesterase 4A)
- Pde4b (phosphodiesterase 4B)
- Pde4c (phosphodiesterase 4C)
- Pde5a (phosphodiesterase 5A)
- Pde6a (phosphodiesterase 6A)
- Pde6b (phosphodiesterase 6B)
- Pde6c (phosphodiesterase 6C)
- Pde6d (phosphodiesterase 6D)
- Pde6h (phosphodiesterase 6H)
- Pde7a (phosphodiesterase 7A)
- Pde7b (phosphodiesterase 7B)
- Pde8a (phosphodiesterase 8A)
- Pde8b (phosphodiesterase 8B)
- Pde9a (phosphodiesterase 9A)
- Pgm1 (phosphoglucomutase 1)
- Pklr (pyruvate kinase L/R)
- Pnpt1 (polyribonucleotide nucleotidyltransferase 1)
- Pola1 (DNA polymerase alpha 1, catalytic subunit)
- Pola2 (DNA polymerase alpha 2, accessory subunit)
- Pold1 (DNA polymerase delta 1, catalytic subunit)
- Pold2 (DNA polymerase delta 2, accessory subunit)
- Pold3 (DNA polymerase delta 3, accessory subunit)
- Pold4 (DNA polymerase delta 4, accessory subunit)
- Pole (DNA polymerase epsilon, catalytic subunit)
- Pole2 (DNA polymerase epsilon 2, accessory subunit)
- Pole3 (DNA polymerase epsilon 3, accessory subunit)
- Pole4 (DNA polymerase epsilon 4, accessory subunit)
- Polr1a (RNA polymerase I subunit A)
- Polr1b (RNA polymerase I subunit B)
- Polr1c (RNA polymerase I and III subunit C)
- Polr1e (RNA polymerase I subunit E)
- Polr1h (RNA polymerase I subunit H)
- Polr2a (RNA polymerase II subunit A)
- Polr2b (RNA polymerase II subunit B)
- Polr2c (RNA polymerase II subunit C)
- Polr2d (RNA polymerase II subunit D)
- Polr2e (RNA polymerase II, I and III subunit E)
- Polr2f (RNA polymerase II, I and III subunit F)
- Polr2g (RNA polymerase II subunit G)
- Polr2h (RNA polymerase II, I and III subunit H)
- Polr2i (RNA polymerase II subunit I)
- Polr2j (RNA polymerase II subunit J)
- Polr2l (RNA polymerase II, I and III subunit L)
- Polr3a (RNA polymerase III subunit A)
- Polr3b (RNA polymerase III subunit B)
- Polr3c (RNA polymerase III subunit C)
- Polr3d (RNA polymerase III subunit D)
- Polr3e (RNA polymerase III subunit E)
- Polr3f (RNA polymerase III subunit F)
- Polr3g (RNA polymerase III subunit G)
- Polr3gl (RNA polymerase III subunit GL)
- Polr3h (RNA polymerase III subunit H)
- Polr3k (RNA polymerase III subunit K)
- Prim1 (DNA primase subunit 1)
- Prim2 (DNA primase subunit 2)
- Prps1 (phosphoribosyl pyrophosphate synthetase 1)
- Prps2 (phosphoribosyl pyrophosphate synthetase 2)
- Prune1 (prune exopolyphosphatase 1)
- Rrm2b (ribonucleotide reductase regulatory TP53 inducible subunit M2B)
- Uox (urate oxidase)
- Urah (urate (5-hydroxyiso-) hydrolase)

Genes annotated directly: ISO from SMPDB (4):
Txn1 Pnp Nt5c2 Atad1

Further genes annotated to more specific terms (5):
Ak4 Adss1 Ak3 Taf9 Ak5
